# LEVOFLOXACIN

Organism: Homo sapiens
Source: DSigDB
Evidence: approved drug, PubChem bioassay activity

Targets (5):
- KLK7 (kallikrein related peptidase 7)
- RCE1 (Ras converting CAAX endopeptidase 1): AC50_uM 41.0 uM
- SLC47A1 (solute carrier family 47 member 1): IC50 17.9 uM
- SLC5A7 (solute carrier family 5 member 7)
- TDP1 (tyrosyl-DNA phosphodiesterase 1): Potency 9.2 uM
